Compounds and their targets, Probes & Drugs
Organism: Homo sapiens

Alisol B 23-acetate: NR1H4 (cellular pActivity 5.45)
PD179313: NR1H4 (cellular pActivity 5.62)
Alisol C monoacetate: NR1H4 (cellular pActivity 5.68)
FXR antagonist 1: NR1H4 (cellular pActivity 5.68)
PD218297: NR1H4 (cellular pActivity 6.28)
PD175890: NR1H4 (cellular pActivity 6.55)
FXR/TGR5 agonist 1: NR1H4 (cellular pActivity 6.72); GPBAR1 (cellular pActivity 6.38)
vitamin K2: NR1I2 (agonist)
trihydroxycholestane: NR1I2 (agonist; biochemical pActivity 5.3); CYP8B1 (biochemical pActivity 5.12)
S20: NR1I2 (agonist; biochemical pActivity 5.7)
SCHISANDRIN A: NR1I2 (agonist; biochemical pActivity 5.7); ATM (biochemical pActivity 4.7)
garcinoic acid: NR1I2 (agonist; biochemical pActivity 6.18); ALOX5 (biochemical pActivity 6.85; cellular pActivity 6.84)
(+)-S20: NR1I2 (agonist; biochemical pActivity 6.4)
SR12813: NR1I2 (agonist; biochemical pActivity 6.7; cellular pActivity 6.86); RORC (biochemical pActivity 4.9); HMGCR (modulator; cellular pActivity 5.96)
trabectedin: NR1I2 (antagonist; biochemical pActivity 8.52)
TRETINOIN TOCOFERIL: NR1I2 (biochemical pActivity 4.68); PGR (biochemical pActivity 4.72)
SULTAMICILLIN: NR1I2 (biochemical pActivity 4.82)
α-Zearalenol: NR1I2 (biochemical pActivity 4.85)
RIODIPINE: NR1I2 (biochemical pActivity 4.85; cellular pActivity 5.6)
GSK-2982772: NR1I2 (biochemical pActivity 4.89); CYP2C9 (biochemical pActivity 4.6); RIPK1 (inhibitor; biochemical pActivity 9.0; cellular pActivity 8.7; drug target)
PINOKALANT: NR1I2 (biochemical pActivity 4.8; cellular pActivity 5.5); FBA (biochemical pActivity 4.8); ALDH1A1 (biochemical pActivity 4.4)
plicamycin: NR1I2 (biochemical pActivity 4.8; cellular pActivity 6.5)
Testosterone Isocaproate: NR1I2 (biochemical pActivity 4.95; cellular pActivity 4.53)
dibunate: NR1I2 (biochemical pActivity 5.2; cellular pActivity 4.82)
ENZACAMENE: NR1I2 (biochemical pActivity 5.3; cellular pActivity 4.5); PGR (antagonist); AR (antagonist)
BUMECAINE: NR1I2 (biochemical pActivity 5.3; cellular pActivity 5.16)
ANACETRAPIB: NR1I2 (biochemical pActivity 5.41); CETP (inhibitor; biochemical pActivity 7.76; cellular pActivity 7.31; drug target)
BMS-817399: NR1I2 (biochemical pActivity 5.75; cellular pActivity 5.64); CCR1 (antagonist; biochemical pActivity 9.0; cellular pActivity 8.48)
PMID24900283C8a: NR1I2 (biochemical pActivity 6.17); BRS3 (agonist; biochemical pActivity 8.85; cellular pActivity 7.42)
SPA70: NR1I2 (biochemical pActivity 6.72; cellular pActivity 7.11)
NORELGESTROMIN: NR1I2 (cellular pActivity 4.6); PGR (agonist; drug target)
BAY-5516: NR1I2 (cellular pActivity 4.83); PPARG (covalent; biochemical pActivity 8.21; cellular pActivity 8.3)
FEBANTEL: NR1I2 (cellular pActivity 4.9)
CITCO: NR1I2 (cellular pActivity 6.0); NR1I3 (agonist; biochemical pActivity 7.3; cellular pActivity 6.29)
SJPYT-310: NR1I2 (cellular pActivity 8.23)
PRETILACHLOR: NR1I2 (inhibitor; covalent; biochemical pActivity 6.31)
DL5055: NR1I3 (activator; biochemical pActivity 6.46; cellular pActivity 6.46)
ANDROSTENOL: NR1I3 (antagonist; biochemical pActivity 6.54); ALDH1A1 (biochemical pActivity 4.65)
WAY-300422-A: NR1I3 (biochemical pActivity 4.41)
PD232706: NR1I3 (biochemical pActivity 5.61); AMPC (biochemical pActivity 5.8)
